Gene class: Brain expression cluster 16: Non-specific - Transcription
Species: Homo sapiens
Database: Human Protein Atlas

Genes (188):
FRMD6, ZMYM4, UPF2, SENP1, FEM1C, BICRAL, VPS37A, NCOA5, CASP8AP2, MICAL2, ZNF223, ENSG00000283149, SF3A1, MAPK8, PPP1R27, NPAT, CLK2, DCP1A, PRKAG1, SPEN, RBM27-POU4F3, ZCCHC7, ZNF221, EPOR, MYEF2,
MGA, GPHN, MXD1, SUPT16H, PHF20L1, EMSY, ZNF583, THAP10, ZFC3H1, TSC1, YY1AP1, NSD3, PRIM2, THUMPD2, USP2, PPIG, USP42, SCGB1A1, NUDT15, CNOT6L, LEO1, ZNF248, FIP1L1, ZNF438, SLAIN2,
DYNC1LI1, ZFP62, HDAC5, NAA16, RMND1, SMG7, UBR5, ZFY, TRIM33, MAPKAPK5, SLK, PIBF1, RAPGEF6, KDELR3, GPATCH1, HELZ, SAP130, NAB1, SUZ12, ZNF800, RAD23B, LRTOMT, PTCHD1, MTRES1, FBXO46,
SF3A2, LUC7L3, UBAP2, PRUNE1, CHD8, ENSG00000268163, H1-0, GOSR1, ZCCHC10, BRWD3, OTUD4, GPR137C, PLEKHA3, PCMTD2, ZNF182, EWSR1, GMPS, USF3, LY6G5B, IREB2, ZBTB35, ZNF79, ZKSCAN5, SCAF8, ESCO1,
DENND6A, BOD1L1, MAN1A2, MSL2, ZNF230, SPATA7, NMD3, PPP3CC, GTPBP10, UBE2K, ZNF157, EIF4ENIF1, CNOT4, SEC24B, MRM3, NKIRAS2, PLAGL2, KMT2E, RBM23, KLHL24, ZXDB, PHF12, SEPTIN1, PTEN, HNRNPA1L2,
INO80D, ZNF718, ZNF253, PHC3, CNOT6, AFTPH, PHF21A, ZRANB1, FBXO11, PRPF18, ANKRD12, CHD6, SENP6, MFAP1, ZNF836, SURF2, DENND5B, ATF7-NPFF, ANKRD17, LIG3, SF3B4, RSF1, SF1, HYCC2, MTERF2,
LYSMD1, TASOR2, RNF38, DNAJC18, RNGTT, BPTF, XPA, SETD1A, ZBTB44, KMT2A, TOP1, ANKEF1, RBAK, WAC, SCGN, MED17, RSBN1L, CHD2, ZNF398, MFSD11, HNRNPD, ASNSD1, SPATA9, AKAP8, STX17,
EP300, CHAMP1, ACADSB, ZC3H18, WDR33, AKAP9, NCOR1, MECP2, JAKMIP2, ITIH2, SETDB1, PARG, ZNF155
